# SMARCA1

Organism: Homo sapiens
Source: Enrichr library Enrichr Submissions TF-Gene Coocurrence
Set type: genes that most often occur with a transcription factor in gene lists submitted by users
Resource: http://amp.pharm.mssm.edu/Enrichr

Genes (299):
NT5E, ACTA2, FN1, LGALSL, CXADR, POSTN, COL5A2, RAI14, PDK4, MMP2, MCAM, CCN2, TUBB2B, ANXA1, KCTD12, GASK1B, MATN2, KLHL13, NFIA, SFRP1, FBN1, HOOK2, RND3, AHNAK, GPC4,
PROS1, TGFB2, HTRA1, CDH2, UCHL1, SCRN1, ARRDC3, GRB10, FERMT2, LRIG1, PLOD2, AURKB, MME, AXL, MAGED1, PLS3, PRNP, KITLG, IGFBP2, GJA1, KRT18, DAB2, SERPINB8, ALCAM, ROBO1,
PAM, COL5A1, CD44, MFAP2, CHEK2, COL6A1, COL18A1, GNAI1, KIF5C, TRIB2, JUN, PBX1, HOOK1, CHD6, AKAP12, ENC1, ANXA2, DBN1, MDK, LGALS1, CYP1B1, TSPAN7, MEF2C, VCAN, COL3A1,
ITM2C, CFH, MARCKS, SLC38A2, PALLD, IGFBP5, ATP2B4, SGK1, FGF13, TRPS1, PMP22, ETS1, MYLK, MGP, WNT5A, CPE, COL12A1, TSC22D3, SMIM29, ACSL4, PTPRF, DLC1, ABCA1, SPARC, CDKN1A,
SULF1, CA2, PIK3R1, CCND1, OLFML3, MEST, MPDZ, NIBAN1, IGFBP3, SERPINH1, PCDHB16, SELENOP, ENPP2, FOS, IRS2, RUNX1T1, RBMS3, FLNB, PLK2, FHL1, EFEMP1, DUSP4, BHLHE40, ANK3, PTN,
ID3, CTDSP2, MYL9, CCDC80, SOX4, PTPN13, PTPRD, SPP1, ITGA6, PTP4A3, IGFBP7, MLF2, ITM2A, GPX3, SEMA3C, NCAM1, MRC2, PKIA, FGFR2, EGR1, CCDC88A, CXCL12, COL1A2, PLCB1, PLPP3,
FGFR1, SLC2A3, TRIM2, CELSR1, CADM1, ARMCX2, SLC40A1, SERPINF1, TPM1, COL1A1, TGFBI, COL6A2, ETV1, COL4A2, TNC, CACNA2D1, MEIS2, SDC2, CCN1, TINAGL1, PXDN, PSAT1, SLC1A3, DAPK1, FST,
DCN, ID2, TMEM47, LIMCH1, DUSP6, ZNF462, GPC3, PHLDA1, ARMCX3, TUBA1A, MAGED2, IRS1, FXYD6, SOCS2, PDGFC, ZEB2, ENO2, BASP1, CALD1, DPYSL2, ATRX, DDIT4, FSTL1, ANTXR1, ATF3,
SMARCA2, PRSS23, DKK3, DUSP1, VEGFA, CDH11, TIMP3, TOP2A, ID1, PDGFRA, VIM, CKB, PKN1, FAT4, CADPS2, BCL11A, PRKCSH, FZD9, SERPINE2, TXNIP, APP, FAT1, PCDH7, PDPK1, VSIG2,
TCF4, ADAMTS1, NR2F2, NFIB, SH3BGRL, MAP1B, MRTFA, FLNC, CAV1, NREP, COL4A1, GSN, CDC42EP3, F2R, RGS2, DMD, DST, TCEAL9, FBLN1, ALDH1A1, SLIT2, LTBP1, EMP1, LIFR, COLEC11,
NCOA3, RHOBTB3, CCND2, IGFBP4, DPYSL3, HSPB1, ARMCX1, MAP2, TSPAN6, BEX1, DDR2, VLDLR, NRP1, CTHRC1, LOX, PEG3, TIMP2, THBS1, PEG10, CNN3, ADD3, SLC7A11, CLU, MYO1B, CSRP2,
GPM6B, BEX3, NBEA, PLAGL1, TRO, GPX8, NDRG1, FBN2, PSD3, LOXL2, LAMB1, PFN2, LUM, PHLDB2, LRP1, LPAR1, EFNB2, POLR2D, SORBS2, MYH10, DCLK1, POLR1G, TFPI, ZEB1
